Extravasation of Diagnostic and Therapeutic Materials
Homo sapiens, Comparative Toxicogenomics Database

Identifier: MESH:D005119

Therapeutic target genes (2):
- AMN (amnion associated transmembrane protein): PMID 17698245
- HRH1 (histamine receptor H1): PMID 32061592

Marker or mechanism genes (5):
- BDKRB2 (bradykinin receptor B2): PMID 9622145
- IL1RN (interleukin 1 receptor antagonist): PMID 7706905
- KNG1 (kininogen 1): PMID 9622145
- NR1H4 (nuclear receptor subfamily 1 group H member 4): PMID 22135065
- TAC1 (tachykinin precursor 1): PMID 8938667, 9622145
